Set: SKMEL30
Species: Homo sapiens
Database: Harmonizome dataset CCLE Cell Line Gene CNV Profiles
Description: Human melanoma derived from tumor tissue (subcutis metastasis) of a 67-year-old Caucasian man with malignant melanoma in 1975. (BRENDA Tissue and Enzyme Source Ontology, BTO_0002133)
Set type: cell line
Association: gene-cell line associations by copy number variation of gene across cell lines
Measurement: copy number variation by microarray

High copy number (101):
- FAM151A (family with sequence similarity 151 member A)
- BCKDHB (branched chain keto acid dehydrogenase E1 subunit beta)
- ACOT11 (acyl-CoA thioesterase 11)
- TENM1 (teneurin transmembrane protein 1)
- CCDC7 (coiled-coil domain containing 7)
- TP53TG3D (TP53 target 3D)
- GUSBP3 (GUSB pseudogene 3)
- SLC12A7 (solute carrier family 12 member 7)
- MIR139 (microRNA 139)
- PDE2A (phosphodiesterase 2A)
- BRMS1 (BRMS1 transcriptional repressor and anoikis regulator)
- B3GNT1
- RIN1 (Ras and Rab interactor 1)
- SLC29A2 (solute carrier family 29 member 2)
- ARAP1 (ArfGAP with RhoGAP domain, ankyrin repeat and PH domain 1)
- LIPT2 (lipoyl(octanoyl) transferase 2)
- ATG16L2 (autophagy related 16 like 2)
- STARD10 (StAR related lipid transfer domain containing 10)
- MIR4692 (microRNA 4692)
- CENPW (centromere protein W)
- RSPO3 (R-spondin 3)
- COA4 (cytochrome c oxidase assembly factor 4 homolog)
- MRPL48 (mitochondrial ribosomal protein L48)
- PAAF1 (proteasomal ATPase associated factor 1)
- PLEKHB1 (pleckstrin homology domain containing B1)
- MYO6 (myosin VI)
- KCNE3 (potassium voltage-gated channel subfamily E regulatory subunit 3)
- NPAS4 (neuronal PAS domain protein 4)
- MRPL11 (mitochondrial ribosomal protein L11)
- PPME1 (protein phosphatase methylesterase 1)
- MIR4696 (microRNA 4696)
- POLD3 (DNA polymerase delta 3, accessory subunit)
- RELT (RELT TNF receptor)
- DNAJB13 (DnaJ heat shock protein family (Hsp40) member B13)
- INPPL1 (inositol polyphosphate phosphatase like 1)
- PHOX2A (paired like homeobox 2A)
- FOLR2 (folate receptor beta)
- RAB6A (RAB6A, member RAS oncogene family)
- FOLR3 (folate receptor gamma)
- HEY2 (hes related family bHLH transcription factor with YRPW motif 2)
- FOLR1 (folate receptor alpha)
- LOC643623
- P2RY6 (pyrimidinergic receptor P2Y6)
- P2RY2 (purinergic receptor P2Y2)
- NEU3 (neuraminidase 3)
- ACTN3 (actinin alpha 3)
- CCDC87 (coiled-coil domain containing 87)
- CTSF (cathepsin F)
- ZDHHC24 (zDHHC palmitoyltransferase 24)
- CHRDL2 (chordin like 2)
- PGM2L1 (phosphoglucomutase 2 like 1)
- TRMT11 (tRNA methyltransferase 11)
- UCP2 (uncoupling protein 2)
- RNF169 (ring finger protein 169)
- XRRA1 (X-ray radiation resistance associated 1)
- CLPB (ClpB family mitochondrial disaggregase)
- LAMTOR1 (late endosomal/lysosomal adaptor, MAPK and MTOR activator 1)
- ANAPC15 (anaphase promoting complex subunit 15)
- FAM168A (family with sequence similarity 168 member A)
- UCP3 (uncoupling protein 3)
- IMPG1 (interphotoreceptor matrix proteoglycan 1)
- BBS1 (Bardet-Biedl syndrome 1)
- RBM4B (RNA binding motif protein 4B)
- OR2AT4 (olfactory receptor family 2 subfamily AT member 4)
- ARHGEF17 (Rho guanine nucleotide exchange factor 17)
- SPCS2 (signal peptidase complex subunit 2)
- SPTBN2 (spectrin beta, non-erythrocytic 2)
- C2CD3 (C2 domain containing 3 centriole elongation regulator)
- LRTOMT (leucine rich transmembrane and O-methyltransferase domain containing)
- MIR3165 (microRNA 3165)
- PELI3 (pellino E3 ubiquitin protein ligase family member 3)
- RBM14 (RNA binding motif protein 14)
- CCS (copper chaperone for superoxide dismutase)
- RBM4 (RNA binding motif protein 4)
- RBM14-RBM4 (RBM14-RBM4 readthrough)
- SLCO2B1 (solute carrier organic anion transporter family member 2B1)
- DPP3 (dipeptidyl peptidase 3)
- RCE1 (Ras converting CAAX endopeptidase 1)
- LRFN4 (leucine rich repeat and fibronectin type III domain containing 4)
- RNF121 (ring finger protein 121)
- IL18BP (interleukin 18 binding protein)
- NUMA1 (nuclear mitotic apparatus protein 1)
- HINT3 (histidine triad nucleotide binding protein 3)
- TOP6BL (TOP6B like initiator of meiotic double strand breaks)
- P4HA3 (prolyl 4-hydroxylase subunit alpha 3)
- SYT12 (synaptotagmin 12)
- FCHSD2 (FCH and double SH3 domains 2)
- LOC100129216
- TMEM236 (transmembrane protein 236)
- DEFB108B (defensin beta 108B)
- TSHZ2 (teashirt zinc finger homeobox 2)
- C11orf86 (chromosome 11 open reading frame 86)
- LOC100133315
- FAM86C1P (family with sequence similarity 86 member C1, pseudogene)
- RHOD (ras homolog family member D)
- PC (pyruvate carboxylase)
- FAM86C2P (family with sequence similarity 86 member C2, pseudogene)
- CCL4L2 (C-C motif chemokine ligand 4 like 2)
- CCL4L1 (C-C motif chemokine ligand 4 like 1)
- CCL3L1 (C-C motif chemokine ligand 3 like 1)
- CCL3L3 (C-C motif chemokine ligand 3 like 3)

Low copy number (211):
NOX4, ERVV-2, ERVV-1, ZNF702P, ZNF160, ZNF415, NDNF, PLEKHG1, PPP1R14C, ELMO1, ERGIC1, RYR2, TMPRSS13, TIAM1, ARMC3, EML6, NR3C2, SASH1, GLB1, MIR1233-1, MIR1233-2, PRKCB, SNX29, PAX5, ZFPM2,
GBP3, GLIS3, FAM74A3, SPATA31A3, ZNF658, TANC1, DOCK8, RHOV, CHAC1, DLL4, VPS18, SNORD15A, SNORD15B, RPS3, KLHL35, MIR326, TPBGL, WASHC2A, FAM74A1, SPINT1, TERB2, SGK1, DISP2, AFG2B, GATM,
GDPD5, MOGAT2, ARRB1, SERPINH1, PPP1R14D, PHGR1, PAK6-AS1, PAK6, CCDC9B, ANKRD63, PLCB2, TRIM69, RPUSD2, IVD, KNSTRN, MRPL42P5, GREM1, BAHD1, CHST14, SCG5, ARHGAP11A, LOC283214, DGAT2, MIR147B, COXFA4L3,
SLC30A4, MAP6, SLC28A2, BLOC1S6, EXD1, KCTD21, OR51B5, KCTD14, THBS1, BUB1B, SRP14, SRP14-DT, GJD2, THAP12, ACTC1, RPAP1, LTK, ELL3, PIN4P1, JMJD7, SERF2-C15ORF63, HYPK, SERINC4, MIR1282, SERF2,
EIF3J, EIF3J-DT, CTDSPL2, CLNS1A, MIR211, KNL1, ZFYVE19, RMDN3, GCHFR, C15orf62, DNAJC17, RAD51, RAD51-AS1, DUOX1, DUOXA1, DUOXA2, LOC145845, DUOX2, OMP, WNT11, HMGN2P46, SQOR, LOC283710, KLF13, TMCO5A,
OIP5-AS1, CHP1, INO80, MIR3942, INTS4, AAMDC, LINC02915, NDUFAF1, THRSP, RAI14, GPR176, PLA2G4B, JMJD7-PLA2G4B, MIR4310, ITPKA, TYRO3, GOLM2, CATSPER2P1, MFAP1, WDR76, PDIA3, TUBGCP4, MAPDA, LCMT2, ZSCAN29,
GDPD4, AQP11, MIR626, MGA, RSF1, MTMR10, NDUFC2, ALG8, NDUFC2-KCTD14, MIR4510, FAN1, EMC7, PGBD4, EMC4, CSNK1A1P1, CCDC32, NUTM1, LPCAT4, ZNF770, B3GNT6, EPB42, CCNDBP1, TMEM62, ANP32AP1, MIR627,
OIP5, NUSAP1, WHAMMP1, RTF1, FSIP1, BMF, MAPKBP1, MAP1A, SPRED1, TMCO5B, TSKU, NOP10, MYO7A, CHRM5, MEIS2, CAPN5, EMSY, UBR1, TSLIG3B, RASGRP1, LINC02694, STARD9, LRRC57, HAUS2, CDAN1,
SNAP23, TTBK2, VPS39, GANC, TMEM87A, GUCY2EP, CAPN3, ZNF106, FRMD5, TGM7, TP53BP1
